# visceral muscle development (GO:0007522)

Organism: Mus musculus
Source: miEAA, GO Annotations indirect mature

microRNAs (1):
mmu-miR-1a-3p
